H3K36me3 cardiac mesoderm hg19
Homo sapiens, Enrichr library ENCODE Histone Modifications 2015

Set type: genes marked by a histone modification in a cell type, from ChIP-seq
Resource: http://genome.ucsc.edu/ENCODE/downloads.html

Genes (2512):
MRPS7, PSMC3, PPIF, MIER2, ID4, MRPL43, NLK, C11ORF48, NSUN5, CFAP141, MIR4659A, MPI, KMT5C, LOC100505894, SMPD4, SRSF3, RBM12B-AS1, PSPC1, MIR19B2, THEM4, KLHL17, LOC729603, PSMC6, CIRBP, SNORD16,
DAZAP2, MIR4668, SNORA29, TMEM98, RPS20, NIFK, SPACA4, MRPL11, PABPC4, SNORA38, FZD7, C11orf58, SLC50A1, POFUT4, MIR3192, TBL2, MIR4253, LOC100329109, RPL26, HSPA2, MIR4701, ZNF268, ZNF500, USP51, KRABD2,
LOC100130522, NGRN, TUBB2A, MIR4658, LOC100189589, ZMYM2, DYNLT4, TRMT112, MIR32, TIMM10B, TSFM, RPS11, MRPL52, SNORA71D, MIR135A1, MIR3714, DHX40, RPLP1, MIR103A1, DHCR7, SDR39U1, ZNF766, FBXW4P1, RPL19, EIF6,
TSPYL3, UBE2M, SLC4A1AP, SNORD116-4, CASC3, ZNF470, GNMT, TPT1, DUSP1, MIR363, CRELD1, CSAD, RPS3, TUBB2B, SRRT, GLRX5, KLHDC3, TOMM22, MIR4722, SFPQ, LOC100132273, RBM15, MIR4777, HAS2-AS1, DHRS1,
RDH5, SNORD65, RANBP6, DDIT4, RBMX2, SCARNA8, SNORA2B, RTCA, TXNIP, RGS2, LIAS, SNHG5, RAB1B, MIR296, LOC285456, PSPN, SPSB2, GZMM, SLC3A2, MIR3926-1, SCARNA6, PNLDC1, TCF20, ACOT13, NUDC,
MIF-AS1, UNC119, PTTG1, SNORD59B, SNORA16A, SNORD90, MIR941-2, KDM4D, BAP1, HSPE1-MOB4, C20orf144, ATP2A2, SURF6, SNORA74B, LINC02210, PYGM, CDC20, INSIG1, SNHG15, RPL23AP64, MVK, SNORD116-7, MIR1226, NDUFV1, GALNS,
MYO19, LOC100128361, IFI27L1, ZNF577, MEA1, CHMP4A, MIR4730, RGP1, C1orf226, ZNF189, AARS2, HOXB2, NHP2, SNORA10, ALDOC, NRAS, RBM23, ANTKMT, ZNF300, RMI1, PPDPF, UQCRC1, LOC100132724, MRPL39, LMAN2,
MIR3620, MIR99B, CPT1B, MTX1, RRH, SMAD7, NHSL1-AS1, MIR92A2, SYNE3, ZBTB3, TMCO1, PIGK, TMEM81, SNORD96A, RANGRF, SLC45A2, ARAF, SETDB1, RPA4, ERCC3, KLHL11, PRKD3, SLC35H1, LOC100506472, SNORA41,
ANKRD42, CLDN6, RPL13AP5, TERF2, ATAD2B, OTUD6B, FREM2, MIR4754, GAS8-AS1, HSP90AB1, ISCA2, IQCK, EP300, HSP90B1, PRPF38A, MGAT5, FAM174C, PMF1-BGLAP, DMWD, SNORA2A, ZNF383, APBB3, POLR2H, CCNG1, SNORA32,
RPS27, CYB5D1, COX8A, NEURL2, CNTD1, SNORA19, CBX5, COPS7A, ZNF334, SCARNA1, SNORA6, NOP9, SNORD66, LINC02878, RNF167, SNHG14, PATZ1, PEX26, SNORD88B, TAF10, LOC642852, MIR1291, POLE4, SNORD35B, MIR553,
ATP6V1G2, SLC20A1, MAGED2, NADSYN1, MIR4324, MIR4680, RTRAF, MIR3685, TBC1D17, BAMBI, SIRT7, TIMCC, USP20, DCAF12, VCPKMT, SNORA36B, APH1A, MIR107, PBRM1, FBXO22-AS1, MIR4750, CIBAR1-DT, BACE1-AS, PHLPP2, HNRNPA1,
SNORD67, TANC2, ZNF844, LRRC66, RPE, IKBKG, MRPL12, MIR4695, DIPK1B, ZMYND19, ZFP36L2, MYPOP, JMJD4, RHOT2, SNORD49B, PHF23, MIR1292, N4BP2L2-IT2, ANAPC2, SNORD116-10, MIR1301, ADM, NFATC2IP, UBE2D2, SCARNA9L,
ATIC, UFSP1, MIR4644, C9orf78, SIGMAR1, PODNL1, ARFGAP1, DND1, ID3, PGGHG, ZNF26, NEAT1, KAT2A, SNORA11, MIR210, SNORA54, WDR86, MRI1, DDX24, ZNF134, SNORD53, MIRLET7E, IRS1, TNNT2, TCEAL8,
NIT1, CDCA2, TOMM40, NDUFC1, S100G, MIEF1, SNORD94, SNHG9, MIR555, RILP, MIR3064, MIR24-2, SNORD70, LOC100507062, DPM1, PLGRKT, LOC100630918, PIK3C2B, CNOT12, MIR3605, RIPK1, MIR335, SLC27A3, POLG, PCDHGB8P,
MIR125A, SNORD76, RPS8, MIR19B1, EXOSC4, PHF1, DEF6, LOC100128398, PTPRA, TMED1, SNORD116-12, NPPA-AS1, MIR3199-2, METTL18, MIR1182, PCDHGB6, TMED10P1, NOXRED1, SRSF5, SMARCD1, LOC100131176, MIR17, PDCD2, SNHG12, SHMT2,
HMGN2, RANBP1, WDR53, GCC1, HMGN2P46, RAN, SNORD77, PODXL, ADAMTS13, RC3H1, LYSMD1, ZNF226, MIR3138, ZBTB37, AP4M1, PITPNM1, MFAP4, NCAPD2, HNRNPA0, RPL30, POLDIP2, DTX3, FCER1G, TMEM97, ZNF140,
ZNF567, AKR1A1, MRPL46, BICDL3P, CENPB, ATN1, CNTF, C3orf18, DPP3, IDH1, SAT2, PSMB4, MIR593, SNORA70B, MIR4426, CCT6A, LOC100527964, SNORA49, AMIGO3, RPL12, APBA2, NDUFB4, LOC100507501, LOC401980, ENTR1,
C6orf62, DDX20, SNORD123, ZNFX1, CFAP251, SNORA17B, PIP4P1, ITGB1BP2, VANGL1, BAK1, TUBGCP6, SNORD111B, LOC415056, MIR302D, EXOSC6, LINC00273, PARD6A, MIR4326, RBM5-AS1, NR1H2, ARGFXP2, SNORD80, AMIGO2, SNORD86, WDR88,
FAM193A, DRAP1, LOC100131094, MIR548Y, MCTS2, TUBB4B, SLC22A17, MAN2A2, MAPKAPK5-AS1, RPL29, HES1, AIRIM, KRT8, SP4, MIR27B, QRFP, CFAP119, SNORA33, OR10AD1, MIRLET7F1, ZNF202, ATF4, GET3, UNC13D, TIMM17A,
HAPSTR1, RAE1, SH3GL1P1, ZNF629, RNASEH2C, FN3K, COA4, BORCS8, CDAN1, RPS9, MTRNR2L2, ABHD16B, SNORD36B, YRDC, MIR222, POLD3, HUS1, KLHDC4, KBTBD3, FTSJ3, RPL24, MIR221, CTBP1-DT, CYREN, FLJ90757,
SNORA75, GAPDH, CSNK2A2, RPL37A, METTL8, RRP36, SNAI1, TMEM147, PPCS, SNORA70, DHCR24, MIR145, MYL7, UBE2S, RPL17-C18orf32, PDF, SEPHS2, FZD5, TSR3, HNRNPH1, SNORD9, TXN2, MIR4700, BCORL1, AURKAP1,
ARPC4-TTLL3, MUM1, FEM1C, SMARCAD1, MEAF6, ZNF496, WDR55, CASKIN2, DLEU2L, IL11RA, ATP5F1E, MYG1, EHMT1, SNORA5C, INE1, ARF6, TTYH1, PMS2CL, SNORD57, MAPK7, POLR3C, CNBP, RPL34, BEX4, ID2,
ATP5F1B, RELA, SNORD41, BTF3, WNK4, KPNB1, IL4I1, ZNF513, MIR663B, C1orf122, AGO2, TXNRD3, LOC100129917, SGSM3, TPM1, TIAM2, SEM1, RBPMS, SCD, EGLN2, AKR1B1, BMP2, MIR195, ANO8, SPNS1,
C1orf74, DAPK3, TRIM78P, SNORD58B, NCOA1, EP400P1, MIR4728, PBX3, B4GALT3, SNX17, ZPR1, ZSWIM1, GZF1, RNF40, UBC, ICMT, NPPA, GPN2, KLHDC8B, PIP4K2B, WDR18, ZNF287, MAZ, SCARNA14, MIR4793,
HDAC3, CCDC107, PIGC, SPMIP5, B9D1, LOC100506033, ACTG1, LOC493754, HSPA9, ZNF511, GNPTG, HSCB, CTSV, TYRO3P, TMPO, SDHAF4, RCOR2, LOC100506233, LYSET, LOC729177, BRWD1, MIR4461, ZNF740, MYNN, EAF2,
RPS12, TMEM86B, FBRS, LUC7L, TMED4, SNORD78, SERINC4, GMPPB, HSPA14, POLR2C, POLM, NBPF10, MIR4329, DDX51, MRS2P2, ZNF286A, CD24, KLHL42, ESPL1, SNORD47, CDCA5, SNORD4B, TMEM127, SNORA71E, RPS14,
MIR3652, ARMCX3, DRD1, DECR2, MFSD11, CLHC1, KRT18, MYO1G, SIPA1, FKBP10, MIR186, CALR, NPM1, RFWD3, RPS19, MIR26A2, ZC3HAV1L, CDIPT, LOC401320, LCAT, METTL25B, HMGN1, U2AF1, GBA2, CHML,
PRMT6, MDM4, RPL19P12, HSPA5, ZNF217, MIR4723, ARFRP1, SNORD116-1, RPS13, NUP210L, AP5B1, DDX41, MCM3AP, SNORD30, KRT19, DHH, MED11, TSPYL1, BACC1, MIR1229, SNORA44, TTI1, SNORD116-5, TEKTIP1, MIR3926-2,
KTI12, DNAJC9-AS1, HASPIN, MRPS18C, PSME1, SNORA62, SNORD98, LOC100506713, SNORD43, TRIM44, SNORA55, APEX1, WNK1, ZGPAT, TM2D2, TOP2A, CCNB1, RNH1, SNORD21, FUS, GFUS, MIER1, DNAAF1, SERBP1, DSE,
ZNF34, SNORD44, ZNF669, CETN2, SNORD83A, RPL6, TMEM208, RNASEH1-DT, ORMDL2, ZFP3, NPM3, RPL4, SNORD97, BUD31, ARL4D, ZBTB24, TUBGCP2, SNORD2, SNORD119, LOC728643, MIR4745, E2F8, RPL8, SECISBP2, SLC25A11,
LOC256880, ZMYM1, DPM2, ZC3H10, ZNF302, DNAI4, SLC25A3P1, RPS19BP1, CDK10, ACOT2, ZNF699, AUP1, LRRC49, ISG20L2, FERMT3, MRPL51, MIR4691, CTDNEP1, SNORA80B, CREBZF, ATP6V0B, MIR1306, ADAM1A, SNORA61, SUPT16H,
SNORD100, PSMC5, CDKN2AIP, SNORD15A, CMTM1, OST4, SAT1, MIR4489, ADNP, MIR301B, HECTD3, IFRD2, MRPL18, MIR26B, NOP10, ERGIC3, DCLRE1B, LOC100505815, C18orf32, MRPL36, PMEL, EFCAB12, ESAM, COA6, LOC100128191,
HACL1, MRFAP1L1, GAS5, GANAB, PSME2, VAPB, NDUFA7, SNORD38A, SDF4, MIR4712, SCARNA4, ZNF655, PCDHB2, RPS2, MRPS26, GALNT4, PMS1, MIR1539, HMGN4, SNHG29, MIR1238, CIMIP2B, MED22, EXOSC2, SNHG11,
PDCD5, SNORD105, GALNT17, LSM14B, PHYKPL, TUBA4B, ACP2, LOC221442, KPNA2, MIR628, MCM5, SNORA65, CFAP126, PRR19, YARS2, AP3M2, IRF2BPL, DNAJC9, SNORD68, CTBP1, MRPL20, MYH6, PRAF2, EIF2S3, KBTBD7,
PRIM2, SNHG10, HCFC1R1, PPIL6, SNORA60, IPO4, PACS1, TBC1D22A, CATSPER2, DNHD1, MIR3613, UBE2C, SNORD58A, LOC100130348, RNF26, MIR4737, HDHD3, LOC100505624, CIBAR1, DMAC2L, NOP53, CATSPER4, ZNF407, SMAD5-AS1, GINS1,
MLLT10P1, RPL27A, SNORD139, TRIAP1, SLBP, SCARNA21, LEAP2, PLXNA1, RTN2, TRIM28, ARPC4, AOC2, PTOV1, RFXANK, MIR18A, SNORD89, MBD1, PTBP2, LRRN4CL, DNPEP, FTH1, WDR97, PSMB5, MIR3177, SAMD1,
PRAG1, SNORD138, MIR941-1, TSSK4, POP5, MRPS11, RPS10, MIR205, NKIRAS1, SNORD62A, TRIM13, ADCY10, KIAA0930, HIGD2A, MIR93, SNORD45A, PPP1R35, MIR548K, SLC25A5-AS1, RTL5, MRPS16, LOC388630, TRAF7, RPS16, ATF5,
ZWINT, CNOT6, ZNF12, TUT7, ATP5IF1, DMAC2, MIR1909, PUF60, MIR4657, SPRYD4, MIR23A, MIR219A2, LOC100289341, SACK1E, LOC100507117, PCDHA3, SNORD32A, LENG1, SPATA31G1, BIN3-IT1, RPL23A, MMAB, SNORA36A, SNORD54, KRT10-AS1,
MSMP, NPFF, DNAJC10, SNORD45C, TYW2, PFDN2, RBM24, IMPDH2, BTN2A1, PIMREG, CSTF2T, DNASE1L1, NKAPD1, SNORD87, PCDHGA11, SNORD79, SRSF10, VAMP2, CCNL1, SYNPO2L, RPLP0, SNORD103C, NUP37, HYOU1, MIR30B,
CSKMT, RAB23, ITGA10, PSMD2, RPL15, FAT3, DKFZP586I1420, SNORA71A, IP6K1, HCG25, TEX22, CIDEB, ZNF211, TMEM183A, LOC100289511, MIR23B, MIR210HG, LRP5L, EIF4A2, SNORD69, USP19, POLD1, GGCT, SNORD124, DNAJB2,
P2RY11, NELFB, SNORD11, NFKBIL1, SNORD93, MIR629, CSNK1A1, RPS7, NACA, ZNF195, LOC100505761, TERF1, SNORA59A, ZNF319, SNORD105B, LOC647946, TMEM185A, SNORD71, KCNRG, MMP14, TAS2R5, ZFP62, ODAD3, MIR4749, YWHAH-AS1,
HMGB2, MIR3960, PNRC2, MCM7, PNN, ENTREP3, TYMSOS, GPS1, TRIP10, LY6S-AS1, PHB2, C21orf91-OT1, KBTBD6, MIR1304, HDAC6, MIR33A, TREX1, RPL35A, MIR3187, MRPS2, MIR4656, KDM6B, ZNF708, PQBP1, KRTCAP3,
TMEM41A, HTRA2, OGG1, ZNF609, CTNNA1, ARHGAP1, MDK, LEMD3, HOMEZ, MIR671, LENG9, MIR3125, ZNF22, NR1H3, ZNHIT1, PTPRCAP, BANF1, SNORD36C, CNPY2, CBR1, MIR142, TRAPPC4, SNORD42B, SNORD11B, USF2,
BAG1, COX7C, SNORA23, PIK3C2A, RTL6, LOC388796, DUSP3, RACK1, TUBA1A, PARP6, MIR3124, ZGLP1, IRF9, DUS3L, EIF3L, TMEM88, RNF115, MRPL17, ZMAT2, SMIM7, NDUFA6, PEBP1, CEMP1, RBM8A, UQCRBP1,
RPS21, RPUSD1, CYC1, MIR4689, SNORD42A, EMC10, SNORA4, MIR589, ANP32A-IT1, LTB4R2, SNORD48, MIR3136, ZBED10P, MTCL2, TYMS, ZNF180, RPL13, CROCCP2, FAM78A, JMJD8, UBE3C, MIR567, SH3BP5L, ZMIZ2, IDH3G,
NLGN2, MIR451A, TTC4, UBE2E1, SNORA70G, ZFAS1, SNORA72, PPAN, AGER, C1RL-AS1, KAT5, SNORA31, TMEM185B, LOC100130705, OSGEP, AXL, LOC646471, MALSU1, ZNF200, SNORD91B, L2HGDH, CDCA3, LITATS1, MIR103A2, PPIEL,
TMEM203, ABT1, SLC33A2, SSRP1, SNORA27, SNORD99, C9orf43, SUMF2, MIR939, RPL36AL, REPIN1, EDC4, LAMTOR5, LOC728978, GFER, SYF2, NUCB1, EID3, CD68, FSD1, PIR-FIGF, P4HB, IDH3B, NEK2, THG1L,
MIR130B, APRT, ZNF561, LINC01000, MIR4721, MIR4667, RAB30, RNASEH2A, TXK, CHMP5, TULP4, RFNG, YY2, YBEY, CTSL, RABL6, UQCC2, SNORD81, PLAU, ZNF397, TSC22D1, NDUFS1, MIR491, POLR1E, PRDX5,
MIR3130-2, MIR1278, SNORD126, TAF7, CCNL2, SNORD61, SNORA38B, MIR1236, ZSCAN25, SNHG32, AKR7A2P1, MGC16142, LOC100272217, SNORD10, USP46, ZNF408, SLC38A2, MYDGF, TAOK2, MIR92A1, DNAJB14, MIR4709, MSH4, RNF31, MIR1282,
CEP43, SNAPC5, SNAI2, MIR324, MDP1, EIF4EBP3, CD320, MRPL9, ZNF853, PPP4C, SCARNA16, DANCR, SNORD49A, LOC100288346, PPP4R1L, ZBTB45, SLC13A3, MIR3918, RPSA, MIR3648-1, PARPBP, CAD, PTP4A3, PSMB6, RPLP2,
SLC38A6, LOC100131193, MIR4742, LOC100129034, KLHDC9, SCARNA27, HOOK2, MIR497, CIT, ZSCAN16, MFN2, CCDC154, CRAMP1, RABGGTB, RPS15, YOD1, SF3B4, ING3, HYPK, GNB3, CEPT1, GLUL, PCGF1, TRAPPC2L, SAC3D1,
PRMT2, MAF1, RPL23AP32, ATP5ME, EIF3F, MIR3618, NKX3-1, DENND2A, LCOR, TMEM132B, MRPL41, CLP1, TXNDC17, CCN2, SPATA25, ITPR3, ATP5MC3, NPRL2, LSR, SNORD104, MIR4685, CSTB, RPL18A, GATA6, HCCS,
CRTC2, GIGYF1, BTD, MIR4797, MPHOSPH9, ITPRIPL2, MPST, IREB2, STUB1, SNORD22, SNORD62B, TNNI1, RPL23, MIR4322, MIR4646, TMSB10, NIPSNAP1, EIF4A1, MIR3679, SNORA17A, CCDC59, MARCKSL1, PPP1CA, NDUFS6, SP1,
SNORA67, MRPS21, HEBP2, EIF1B, SNORD37, DDX23, CHKB, TRMT1, RBM5, MIR33B, CCAR2, HNRNPU, NUDT16L1, FDPS, MIR4732, TMED9, EIF3K, TMEM115, ZFP90, SDF2L1, MIR30E, PLOD3, PMF1, SLC25A34, UTP14C,
BRD3OS, SNORD20, MIR877, MIR374A, QRICH2, PAK6, FKBP11, SF1, SNORA40, MTFP1, GABPB1, DDX39B, PWARSN, EEF1B2, MIS12, RBM4, TAF8, MIR4746, HNRNPC, IRF2BP2, PRPF8, ZSCAN12, ZNF84, MIR4467, DTYMK,
EXOC7, ANGPTL8, GTPBP2, MIR197, MIR5047, ZNF551, SPIN3, DERL2, SRSF7, ARL6IP4, DOK4, SPACA6, SNORD103B, MIR219B, TOR4A, MIR103B1, RNF152, MIR3194, C11orf68, ABHD11, SLC25A1, MIR630, YTHDF1, TUBA1B, C7orf25,
NSMF, LDLR, ZNF865, ORMDL1, UROD, SNORD33, SNORD7, SRSF6, SIPA1L2, MIR664A, HUS1B, CITED2, KBTBD4, MIR3158-1, MIR711, PCYT2, MIR1469, SNORD107, RPS25, ZNF550, ITGAE, TXLNA, MIR3671, GABARAPL2, LOC90834,
TIGD2, ZBED6, GARIN5A, LOC100288198, SNORD1B, FADD, ZNF205-AS1, LHB, TMA7, ZNF320, MIR647, TMOD4, KAT8, SNORA28, TUFM, SCYL1, ANAPC11, PRKAR1B, RIC8A, MIR4449, MIR20B, SLMAP, SCAMP3, ACCS, RPP14,
PLIN2, SNORD111, CIRBP-AS1, RPL7, MRGBP, NDUFS3, SNORD24, MIRLET7A1, TMEM177, SHARPIN, MED10, MIR2467, RAD23A, RPS27L, MIR3130-1, MGAT2, TSTD1, SNORD28, CDK4, RNF20, POLR2G, RUSC1, MIR1281, RCC1, VMA12,
ZSCAN12P1, EXO5, RPS15A, ZFPL1, COA5, SNORA21, THOC6, ACTB, YIPF2, PCDHGA8, CYP27B1, BEX2, RBMX, SNORD103A, HNRNPK, SCARNA7, TARDBP, LOC100129617, CELSR2, GSTO2, UQCRFS1, ZNF696, SDHAF2, LENEP, APEH,
RPS3A, ZNF626, YBX1, MIR1227, ANKRD30BL, MIR27A, LOC100507300, HILPDA, RBM3, HMCES, NDOR1, TAF1C, MIR92B, SNORA15, BAAT, PPOX, MIR106B, LOC100130950, PPP1R15B, NR2C2AP, MIR637, PCBP1, SNORD18B, PURB, GATC,
SH3BGRL3, ANKLE1, NOL6, RNASEH1, RPL35, SNORA3B, SLC35B2, HSPE1, BCL2L2-PABPN1, SNORA48, SIKE1, INKA2, CATSPERQ, RNASEK, STX5, SNORD95, COPS6, MAN1B1, FTL, UCP2, CCDC106, UFC1, PDLIM7, LOC100859930, MIR200C,
MCM3, MRPL49, RECQL4, KHDC4, SNORD1A, SNORA57, RPL37, SNORD6, RAB3D, RPL11, NOP16, LRRC37B, MIR4531, ARL8A, SCARNA12, HSH2D, CCDC66, ZBED5, PSMB7, MIR3944, POFUT2, TFAM, ZBTB39, TSPOAP1, MAML1,
HCLS1, DNAJB1, SNORA37, SNORD12C, VCF2, CCT2, ZNF181, PLK1, LCMT2, SPHAR, SNORD38B, SNORD127, BCL2L1, SLC9A3-OT1, ALG2, TELO2, ZWILCH, SNORD8, ZFP28, ZNF776, MIR30C1, RPL14, SPSB3, C22orf15, SCARNA13,
BRD7P3, CCDC137, MIR19A, TIMM8B, ECT2, EBLN2, LOC100144603, AGBL5, CCDC183, LOC100506548, MIR1234, MIR320B2, VPS18, HSPB1, LOC100216546, RPL7A, CRISPLD1, CCDC144NL, CYTH2, TTC31, LLGL2, MRPL2, ZNF772, TIGD5, MIR302C,
EIF5, CFAP57, SNORD50B, PMPCA, MIR25, ZNF639, SNORD110, B3GALT4, RHBDD2, SNORD63, OXLD1, PHPT1, H3-3B, SNORA66, RAD9A, THUMPD3, TENT4A, SNORD4A, SNORD12, SNORA20, SLC30A6, DBI, WDR1, ZNF138, RCCD1,
KAT14, SNORA77, KCNJ14, AGPAT4-IT1, RPP25L, ZC2HC1B, PRR22, LIN28A, SNORA80E, SNORA8, ERAL1, MSL3B, PPIB, KMT2D, GRAMD2A, HPS1, DOCK1, AP4B1, ZC3H12A, TCEAL9, EIF1, TMEM161B, SNORA71B, MIR643, MIR4653,
MRPS17, SERF2-C15ORF63, SUMO4, PAXX, SNORD83B, SNORD91A, MTRNR2L1, GPC2, EXOSC3, FUBP3, MIR4517, MYO18A, SNX33, CLASRP, RFX5, BRD1, TRIM71, SOFU1, LOC100130581, MIR4636, LIMK1, MAP4K2, ZRANB1, PJA1, ZNF436-AS1,
ECM1, NDUFB10, DNASE1L2, SMIM15, ZNF222, ZNF317, ACADVL, MRPL28, DLG4, RPS23, SNORD82, NEK5, RTL8C, CCDC71, MIR4292, SNORA9, RPS4X, TMEM240, TIMM10, ARMCX6, MIR143, TET3, RAB22A, BTG1, DDAH2,
ZNF281, MIR2861, LOC728024, MIR3162, GGA3, TBCB, LOC729678, SNORD121B, MIR302A, ODZ3, SNORD25, RPS29, CD63, ELMO3, SNORD72, EIF2B4, USP54, LOC440600, PPIH, UQCRQ, RHOB, PARP2, PCBP1-AS1, SNORD73A, MUTYH,
AHSA1, APOE, MRFAP1, SNORD51, NOP56, BRICD5, TSACC, ZNF286B, EPB41L4A-AS1, NUCLEOLIN, SNORA51, MIR3158-2, SNORA69, SRSF2, RETREG2, MYBBP1A, ZNF429, MIR1908, CIAO2B, CRYGS, UBB, RPL13A, HRAS, UBL4A, LOC283624,
MIR937, MVP, SCARNA18, METTL25, A1BG, LRPPRC, RHBDL1, MIR1262, RPS10-NUDT3, MANF, MAD1L1, FBN2, TJAP1, MIR545, MIR4498, SNORD35A, PCDHGC5, GPT, SOCS3, SNORD12B, SEC61B, LOC644961, KAT7, TST, NT5C,
WDR13, NECAB3, RPS5, ISYNA1, MIR2909, ZNF137P, PNMA1, ZNF768, KLHL9, MIR421, SNORD58C, TAS2R4, NAXE, NDUFV3, TTC41P, LBH, SERTAD3, RPRD1B, MIR3193, FOXO3B, IMP4, TMEM223, STYX, FSCN3, SETX,
TIMM17B, TOR1A, FBXW9, ID1, ADM5, HSP90AB4P, VIPAS39, DMAP1, FBXO45, RPL32, RAD54L2, RIT1, KATNB1, MIR558, RNASEK-C17orf49, RPL39L, AARSD1, PGP, TIMM29, LZIC, AASDHPPT, PCDHGB7, RDH11, ENY2, LZTR1,
LIPT1, SNORD55, CHTF18, MIR18B, PPAN-P2RY11, NTMT1, SNORD59A, PGM3, MIR3939, B4GALT2, LOC100506046, EIF4G2, MIR1914, SNORD60, RPL17, MOCS3, TMEM141, SEC61A1, KIAA0753, MIR1237, MIR4747, MIR623, ATF6B, SNORD27, EIF3I,
KLRA1P, NUP160, SNORD102, BCL2L2, MIR208A, ZNF732, RPL28, PTBP1, CYCSP52, TCF25, ILF2, IP6K2, DOK3, HSF5, GTF3C6, RPL3, CBX2, MIR7-1, RNF181, TULP3, LOC641467, ECH1, BET1L, LTB4R, MIR663A,
SNORD26, SNORD116-6, NUDCD1, DPM3, TRAK1, COA3, SNORD56, PPFIA1, SRPRA, ZBTB6, RBM39, USP27X, LOC100506321, OXA1L, NAA35, PSMC4, LOC100652768, LOC100129716, ADCY3, ZNF510, EIF1AD, MYO15A, IRF2BP1, SGPL1, KLC4,
LOC100131691, SYDE1, PCDHA11, RING1, ZNF416, ELFN1, RBM42, YJEFN3, PDRG1, GFOD3P, HSPA8, FBXL9P, MAT2A, LRATD2, MMADHC, SNORD19, UNC50, MANBAL, TMEM183BP, MIR106A, LOC100133957, ARHGAP35, PLK2, ZNF606, CHKB-CPT1B,
ALYREF, LOC100507577, SNORA7A, APEX2, RBBP7, SNORA26, LOC100129726, UBXN1, MLX, C10orf95, PDAP1, MIR4649, CORO1B, TMEM106A, MIR4743, CCDC51, SRSF1, LOC729799, HNRNPAB, VAMP5, BAX, SCNM1, SNORA50A, TRIML2, C18ORF21,
NDUFAF4, DCTPP1, ARFGAP2, PCNX3, GPX1, ABCF3, UFM1, SSNA1, TRAPPC5, ZNF608, POGK, SNORD18A, RER1, ZNF785, ARF5, MIR4690, MRPL55, RNF208, MIR101-1, SNORA74A, PRSS53, PIH1D1, ZNF654, RBBP4, AKAP8,
SNORD88A, AP1G2, ELP5, SNORA5B, RPS26, ZNF117, DUS2, EEF2, TCEAL4, TSPAN18, MIR3654, SDCBP2, NFKBIA, SNORA79, MIR103B2, LOC646862, BBLN, LOC100506649, GTF2F1, C18orf54, MSRB2, TMSB4X, TRIM11, MIR4688, R3HDM2,
SARNP, SAP25, SNORA18, ZNF593, ZNF280B, RPS6, MIR3199-1, HELQ, MIR941-4, COX5B, SNORD75, TRMT5, UQCC3, MCL1, EPHB3, C2orf76, RPS28, CDR1, PREB, POLD2, DQX1, LRFN1, LOC148413, LOC100131089, AGBL2,
CELSR1, ACO2, DDX56, CIAO1, MIR130A, CD2BP2, TSPYL4, ZNF660, RPL9, SOD2, RTL8A, DHPS, RIOX1, ZNF552, FIS1, DELE1, SNORD15B, EEF1A1, SNORD36A, RPL5, TMEM230, MIR3609, MTRNR2L3, DGCR11, BTBD16,
ZSCAN10, MLF2, SCARNA15, AURKB, ZNF22-AS1, TSSC4, CDK2, SNORA78, CES2, SNORA68, PABPN1, DENR, WDR77, DNAJB11, MIR3940, RBM33, SUPT7L, LOC100130357, ZC3H11A, BCL6B, MIR302B, MIR1976, SNORA25, ZNF544, MIR590,
PCDHGB4, ZNF627, PYCR2, ERRFI1, LOC100507331, C20orf204, VCP, TOP3B, TRIM65, FAM89B, CSNK1D, NUDT16, KPTN, TLCD2, MIR1248, SNORA13, LTC4S, HLA-E, SSR2, EEF1AKMT3, PFN1, LGR4, BORCS8-MEF2B, AMH, SNX18,
TRAPPC14, RSKR, BNIPL, TNRC6C, PPP1R15A, ZNF542P, VMA22, OAZ3, PSRC1, SLC35A4, H2AZ1, CDKN1B, INTS15, SMPD2, TMEM132A, EMG1, JRK, CCNF, BCR, ADAMTS9-AS2, SNORD88C, PAQR4, FLJ33065, LOC100507246, SNORD74,
MIR451B, MIR3662, HIF1A-AS2, MIR3912, SNORA22, GALT, RPS24, SLC25A5, OVCA2, DIAPH1, ACTL10, NAA38, LOC100190939, ELOA3BP, NUBP2, MAPDA, MIF, RPL18, POLE3, PYGO2, CCDC61, HM13, OBSL1, RRAD, MIR941-3,
KANSL3, ZNF141, SNORA12, SNRNP25, SARS2, MIR298, DENND4B, ARHGEF39, ARHGAP42, RPL41, ZNF581, DDI2, LOC284385, MIR4748, YIPF3, MRPL24, MIR548D1, FOXRED1, ABCB6, ARFIP2, FAM241B, USB1, SRRM5, SSR4, CDK3,
FLJ36000, KIF3C, NUDT13, SMG8, CCN1, IQCN, BEX3, SNORD29, SNORA3A, LAG3, RCE1, MIR1322, ZSWIM7, SNORA53, ZNF418, RPL10, LIPT2, MUS81, ARRDC1-AS1, HNRNPA1P10, HSDL1, MRPL53, RPL36A, ISCU, ZNF594,
CWC15, PSPH, LOC100133161, BAZ2A, MIR22, MIR874, JTB, LOC144438, SNORD23, PPIA, JAGN1, SDHD, PRKCSH, TOE1, MIR23AHG, AP2A2, OR13H1, MIRLET7D, TWNK, ECI1, FIBP, ZSCAN29, LPIN2, C1orf52, MIR141,
DNTTIP2, CHMP2A, ZFYVE27, MIR4647, OIP5-AS1, SNORD1C, MIR612, SCARNA5, RPL36A-HNRNPH2, DDN, ZIK1, USP21, SNORD116-8, RUNDC1, ZNF721, SNORA70D, C11orf42, DNAH3, NAPRT, DCAF17, COMMD6, TDP2, SCARNA10, MIRLET7G, ZNF558,
IGBP1, SNORD5, FAU, MIR3687, PGBD3, CNIH2, ACTC1, MIR4305, VPS25, SNORD45B, LOC100129518, SYCE1L, MIR559, SNORD52, MRPS15, MIR1279, NRN1L, SNHG7, MOAP1, ZNF431, POU5F1P4, SNORD46, DPH3P1, MIR320D1, TONSL,
MIR4659B, EXOSC9, LAMTOR1, DNAJC19, MIR198, ALAS1, CNOT2, C8orf33, SNORA5A, ATP5PB, SRCAP, RPL38, MIR641, DDX28, NUP62, GDPD2, CFL2, NOTCH3, SNORD50A, SEMA6B, SNORD34, MIR1231, NCKIPSD, SNORA52, POLR1C,
PCNA-AS1, ZFAND2B, MYL6, SNORA30, SCARNA11, PSME3, IQCB1, PSMD7, THAP11, TRPM7, TRIM41, GTF3C3, KDELR1, SNORA59B, PCDH18, SNORD116-11, SNORA50C, MIR4288, PHB1, MIR4639, SNORA70F, RBP1, RNF113B, GSDMB, SRP9,
DRC5, E2F4, ZFAND5, PAAF1, SCARNA9, TARS2, ELOB, LOC100506930, MIR3658, MIR144, TUBA1C, CDK9, FAM32A, LOC284801, LOC100131096, LPAR2, AKT1S1, PHF7, TPI1, PUS3, MIR621, TMEM234, SNORD18C, SELENOS, PIGW,
SCARNA22, GPAA1, PLEKHN1, CLPTM1L, MAMDC4, SNORA1, ASPSCR1, ATXN7L3, LOC100129361, PCDHA10, CPSF7, SNHG3, ZNF713, LOC100288123, SNORA2C, MIR4672, SNAP47, PPIE, NOLC1, TBX2, SNORA81, RPL10A, UTP3, RPL36, AMDHD2,
UCN, RAD54L, UCK1, LRP2BP, SNORD31, SNORA71C, ATXN7L3B, GABARAP, MIR374C, TAGLN2, BCKDK, EDF1, PNMA8A, FAN1, SNORA7B, SNORD17, LOC100303749, POLR2I, MIR148A, POLR3K, MIR21, MIR20A, GPD1, MIR150, SELENOH,
SPHK2, LTV1, TRPV1, PCDHB5, PHF5A, ZNF503-AS2, SMNDC1, SNAPC4, ZNF503, FKBP2, LOC284009, MCCD1, RPL7L1, TGFB1I1, METTL1, PRDX2, THAP3, SNHG1, SNRPB, SRP14, GPS2, GTPBP3, STOML2, RBM15B, GNL3,
MIB2, MIR1224, ZNF322, MRPL15, SNORA16B, RPL27, TSPAN31, H2AX, FEM1A, EEF1D, ECHS1, YWHAH, SNORD117, SLC2A3, GRINA, SNORA56, MIR331, MIR645, DVL2, PDHB, SNORD92, NSDHL, LRRC4, SNORD116-2, MIR339,
MARS1, LOC100505681, GSTP1, MORN1, TOMM6, TUSC2, SLC25A3, LRSAM1, SNORA64, VWA1, MIR636, LOC100506469, ELAC2, EEF1G, BLTP2, SNORD19B, NGDN, SNORA63, CA2, UTRN, DYRK1B, POP7, MIR367, CNP, ZNHIT2,
KCTD4, RPL31, FES, ELF2, ZNF613, TCEA3, MCM2, DENND4C, SNORD101, MIR597, UBA52, MIR4482
